# aplasia of the phalanges of the hand

Organism: Homo sapiens
Source: Harmonizome dataset HPO Gene-Disease Associations
Set type: phenotype
Association: gene-phenotype associations by mapping disease genes to disease phenotypes
Measurement: association by data aggregation

Absence of one or more of the phalanges of the hand. (Human Phenotype Ontology, HP_0009802)

Genes (8):
- BMPR1B (bone morphogenetic protein receptor type 1B)
- FGF10 (fibroblast growth factor 10)
- FGFR2 (fibroblast growth factor receptor 2)
- FGFR3 (fibroblast growth factor receptor 3)
- GJA1 (gap junction protein alpha 1)
- LMBR1 (limb development membrane protein 1)
- LMNA (lamin A/C)
- MEGF8 (multiple EGF like domains 8)

Link: http://compbio.charite.de/hpoweb/showterm?id=HP:0009802
